microRNA set: CLTA
Species: Homo sapiens
Database: miEAA, NPInter mature

microRNAs (60):
- hsa-miR-137-3p
- hsa-miR-142-3p
- hsa-miR-20b-3p
- hsa-miR-509-3-5p
- hsa-miR-760
- hsa-miR-1248
- hsa-miR-106a-3p
- hsa-miR-23b-3p
- hsa-miR-431-3p
- hsa-miR-567
- hsa-miR-3202
- hsa-miR-105-3p
- hsa-miR-22-3p
- hsa-miR-217-5p
- hsa-miR-4270
- hsa-miR-103a-2-5p
- hsa-miR-885-3p
- hsa-miR-3137
- hsa-miR-3183
- hsa-miR-448
- hsa-miR-34b-3p
- hsa-miR-494-3p
- hsa-miR-136-3p
- hsa-miR-1304-5p
- hsa-miR-942-5p
- hsa-miR-3140-3p
- hsa-miR-890
- hsa-miR-3155a
- hsa-miR-25-3p
- hsa-miR-3171
- hsa-miR-92a-1-5p
- hsa-miR-3120-3p
- hsa-miR-541-3p
- hsa-miR-3145-3p
- hsa-miR-31-3p
- hsa-miR-125a-3p
- hsa-miR-576-3p
- hsa-miR-146a-3p
- hsa-miR-4254
- hsa-miR-4317
- hsa-miR-4255
- hsa-miR-335-3p
- hsa-miR-484
- hsa-miR-32-3p
- hsa-miR-363-3p
- hsa-miR-3159
- hsa-miR-1915-3p
- hsa-miR-140-3p
- hsa-miR-4261
- hsa-miR-10a-3p
- hsa-miR-367-3p
- hsa-miR-92b-3p
- hsa-miR-3136-5p
- hsa-miR-1279
- hsa-miR-513a-3p
- hsa-miR-1236-3p
- hsa-miR-1252-5p
- hsa-miR-2116-3p
- hsa-miR-3128
- hsa-miR-10b-3p
